# STXBP1

Organism: Homo sapiens
Source: Enrichr library huMAP
Set type: proteins that physically interact with the named protein or belong to its complex
Resource: http://proteincomplexes.org/

Genes (13):
CAMK2A CRMP1 DPYSL2 DPYSL3 GNG2 ILKAP MAPT NCALD SNAP91 SNCB STX1B SYN1 VSNL1
